microRNA set: insulin-like growth factor binding protein complex (GO:0016942)
Species: Mus musculus
Database: miEAA, GO Annotations indirect mature

microRNAs (6):
- mmu-miR-136-5p
- mmu-miR-143-3p
- mmu-miR-149-5p
- mmu-miR-24-3p
- mmu-miR-34b-5p
- mmu-miR-541-5p
